Organism: Mus musculus
Source: miEAA, miRBase Seed family mature

microRNAs (3):
- mmu-miR-200b-3p
- mmu-miR-429-3p
- mmu-miR-200c-3p

microRNA set: AAUACUG
